Organism: Homo sapiens
Source: miEAA, miRTarBase mature

microRNAs (7):
- hsa-miR-130b-5p
- hsa-miR-15b-5p
- hsa-miR-16-5p
- hsa-miR-27a-3p
- hsa-miR-27b-3p
- hsa-miR-335-5p
- hsa-miR-484

microRNA set: BRAT1
